Transcription factor: ZBTB32 (zinc finger and BTB domain containing 32)
Species: Homo sapiens
Database: ChEA3, Enrichr query co-occurrence library
Content: the 300 genes that most often appear with the factor in gene lists submitted for enrichment analysis

Co-occurring genes (299):
HOOK2, AURKB, BHLHE40, NCOA3, CXCL10, DUSP5, FANCA, EGR1, LAG3, VSIG2, TNFRSF9, CCL5, TINAGL1, IL2RA, CCR7, PRDM1, CDKN1A, GADD45B, AIM2, TNF, PLPPR3, EGR2, IRF4, TNFAIP3, PTP4A3,
SLAMF7, BCL3, HOOK1, ATF3, ISG20, MT2A, SOCS3, CD38, DLEC1, STAT4, IRF8, FOS, LRIG1, NAPSA, SLCO4A1, MYBL2, RGS1, IRF7, DUSP4, ADAP1, IRF1, TENT5C, OASL, BATF, IFITM1,
NR4A2, ITGB7, ICAM1, PRNP, CCL3, GFI1, TRAF1, SEMA7A, CD83, JUNB, DUSP2, RSAD2, GADD45G, SOCS1, IFIT3, XAF1, PDCD1, TNFRSF18, LGALS13, E2F2, TNFRSF1B, POLR1B, MYB, NR4A3, CD69,
MMP25, CD274, CTLA4, ISG15, ADAM8, CCL4, TBX21, GBP2, CACNA1A, EBI3, FOSB, LTA, CXXC1, IL2RB, SOAT2, ZBP1, MRTFA, DDIT4, IER3, EOMES, RGS16, GBP5, PLAUR, HMOX1, PLSCR1,
IL10, USP18, RTP4, STAT1, BIRC3, LONP1, JUN, CD79A, IFITM3, CCND2, KLF2, SLC7A5, TK1, LGALS3, UPP1, ID2, KCNN4, IL10RA, SLAMF1, BATF3, IL1RN, CHEK2, CD79B, POU2F2, NFKBIA,
ICOS, CA2, CD2, TNFRSF8, PLEK, NFKBID, NT5E, SRGN, RRM2, CD55, MX1, ZC3H12A, GDF15, TGM2, IFI44, GZMB, HECA, TNFRSF4, FSCN1, SAMD9L, CAPG, IL7R, CSF1, PKN1, CELSR1,
TNFSF14, PMAIP1, NR4A1, NFKBIZ, NPPC, SEMA4A, OAS2, TNIP3, LGALS12, LGALS1, CIITA, LTB, CD74, ID3, SEC14L2, CD40, IFIT1, ITM2C, GBP4, RELB, CSRNP1, CCRL2, NFKB2, ITGAL, CD86,
SERPINB9, IL21R, CCM2, SGK3, POLR1G, MKI67, EGR3, UHRF1, KLF4, LIF, ARID5A, SGK1, ACAP1, PHLDA1, MYO1G, GLRX, PDCD1LG2, HSH2D, IFIH1, IL4I1, TOP2A, AHNAK, PXDN, DUSP6, NIBAN1,
FABP5P1, FOSL2, BCL11A, NDRG1, CD37, PIM2, EPSTI1, SELL, PDE4B, ZFP36, IL12RB1, STX11, CSTB, HBEGF, PTPN22, IL6, GZMA, IFIT2, CXCR4, IL1R2, IL18R1, UBE2L6, IL12RB2, ADAM19, CMPK2,
UXT, FOSL1, ADORA2A, NABP1, CYTIP, RASGRP1, LCK, CXCR5, FASN, BCL2L1, RGS18, FGR, MCOLN2, SOCS2, GCH1, ANGPTL4, DPP4, BIRC5, PDPK1, LAPTM5, IL1B, MELTF, TNFAIP2, SERPINE1, STAT5A,
DNPEP, DDR2, MAP4K1, NKG7, NLRC5, MYC, C3, MAP3K8, CXCR3, GPR18, CD200, MCM10, CD19, CCL2, ELL2, PSAT1, CST7, RAD51, OAS3, BCAT1, CDKN3, EDN1, BLNK, PSTPIP1, SLC2A6,
TXNIP, GBP3, REXO2, AREG, DDX60, IFI30, CCL22, LAD1, TNFSF10, CD22, IFNG, CD80, IGFBP4, PTGS2, SH2D2A, PARP12, IFI35, SYTL3, BLK, TIGIT, SDC4, UBE2C, GEM, PERP
